# Miura type epiphyseal chondrodysplasia

Organism: Drosophila melanogaster
Source: Alliance of Genome Resources disease annotations
Evidence codes: IEA electronic annotation

A bone developmental disease characterized by tall stature, scoliosis and macrodactyly of the great toes that has material basis in heterozygous mutation in the NPR2 gene on chromosome 9p13.

Associated genes (2):
- CG31183 (uncharacterized protein): implicated via orthology, IEA based on NPR2 (Hsa)
- CG3216 (uncharacterized protein): implicated via orthology, IEA based on NPR2 (Hsa)

Identifier: DOID:0070316
Synonyms: ECDM; Miura type of epiphyseal chondrodysplasia; tall stature-scoliosis-macrodactyly of the great toes syndrome; tall stature-scoliosis-macrodactyly of the halluces syndrome
Parent terms: is a autosomal dominant disease; is a bone development disease; is a osteochondrodysplasia
